# ER to Golgi transport vesicle

Organism: Homo sapiens
Source: Enrichr library Jensen COMPARTMENTS
Set type: proteins located in a subcellular compartment
Resource: http://compartments.jensenlab.org/

Genes (70):
APP AREG B2M CD59 CD74 CNIH1 CNIH2 CNIH3 COL7A1 CTSC CTSZ DDHD2 ECPAS F5 F8 FOLR1 GOLGA2 GOSR2 GRIA1 HLA-A HLA-B HLA-C HLA-DPA1 HLA-DPB1 HLA-DQA2
HLA-DRA HLA-DRB1 HLA-DRB5 HLA-E HLA-F HLA-G IER3IP1 KLHL12 LMAN1 LMAN1L LMAN2 LMAN2L MCFD2 PCSK9 SAR1B SCAP SEC13 SEC23A SEC23B SEC23IP SEC24A SEC24B SEC24C SEC24D SEC31A
SEC31B SERPINA1 SREBF1 SREBF2 STX17 STX5 TEX261 TGFA TMED10 TMED2 TMED7 USO1 VANGL2 VMA21 VTI1A VTI1B YIF1A YIF1B YIPF5 YIPF6
